microRNA set: Piccolo NuA4 histone acetyltransferase complex (GO:0032777)
Species: Homo sapiens
Database: miEAA, GO Annotations indirect mature

microRNAs (28):
hsa-miR-103a-3p, hsa-miR-129-5p, hsa-miR-130b-3p, hsa-miR-16-5p, hsa-miR-183-3p, hsa-miR-194-5p, hsa-miR-19b-3p, hsa-miR-218-5p, hsa-miR-3662, hsa-miR-3686, hsa-miR-378a-5p, hsa-miR-4272, hsa-miR-4282, hsa-miR-4452, hsa-miR-4635, hsa-miR-4742-3p, hsa-miR-4778-5p, hsa-miR-499a-3p, hsa-miR-499b-3p, hsa-miR-532-5p, hsa-miR-548c-3p, hsa-miR-5692a, hsa-miR-5692b, hsa-miR-5692c, hsa-miR-5697,
hsa-miR-766-3p, hsa-miR-802, hsa-miR-944
